Kinase: TGFBR2 (transforming growth factor beta receptor 2)
Organism: Homo sapiens
Source: KEA3, PhosD.All library
Content: substrates predicted by PhosD

Predicted substrates (1042):
RIF1 POLR2H PAX2 ZNF408 ERCC3 KIT SARS1 CAB39 POMK CBLB LPP RRAS CDKL1 TTI1 PAN3 RFC5 TRIP10 EIF5B RBPMS2 AIRE RUFY1 BARD1 PTK2B EPHB1 E2F2
CDK14 UBE2G2 PRKDC PSG9 ROCK1 HOXA9 UBD SMC3 SMAD6 RIPK3 ARHGEF6 GIT2 ZBTB25 RNF2 RNF40 SOX12 CUL3 PRKACA NTPCR GRK5 SOCS1 VCAM1 CRK NKX2-1 NUCLEOLIN
FLNB KHDRBS1 MAP3K11 KDR CAPNS1 HLTF RCVRN ZNRF1 STAT6 PAK1 LIMS1 GAB2 ISG15 ATM PRKCA KLF5 PPP1R16B SMARCA2 PIM1 ZYX FLT1 RANBP3 TRIP6 GTF2E1 PIK3R1
MAPK8 HOXC4 BIN1 PIAS1 NUP50 IRF7 NOTCH3 ADAR MACF1 RANBP1 INO80 ERBB2 PRRX1 INPP5D UBE2E3 ARRB2 ARF1 PLS3 APC TRIM54 DGKI SMARCA4 SAFB NVL PIAS2
MYL6 SMAD2 CBLC RAB35 BIRC3 HNRNPC CHEK1 OSTF1 STAT3 ERBB3 PSMD6 SUV39H2 RNF20 ATF7IP PMS1 L1CAM DNM2 SPTAN1 CD33 FCGR2B RFX3 UBE2M HLCS TOLLIP SHANK2
RALYL PSMD2 DUSP16 FLG BCAR1 RAB2B RMND5B DSTYK PAPSS2 AKT1 USP33 TP63 KIFAP3 SRCAP DUSP10 RUVBL2 HNRNPA2B1 MCM2 PSMD11 ARHGEF3 SH3KBP1 CD2AP RCHY1 SNAP23 EPB41
DOCK3 PSMC3 TRIM5 TRAFD1 ARHGAP15 HOXA1 RPL23A CUL1 NLK BAG1 FOXG1 BCL3 EEF2K DOCK9 YY1 GLI1 HDLBP RNF5 PRKG1 PSMC5 DAB1 PSMA2 NCK1 ZFYVE9 CDK1
TYK2 ABL2 MYB TAOK2 WAS CREBBP SORBS2 WASL RHOQ LYN MEIS2 ALYREF PUF60 ZNF638 SNRNP200 PRRX2 SH3GL3 RIC8A RAB25 ACTN2 ZNF160 WTIP SOS2 RBM8A MAP2K1
ASH1L HIVEP3 PAX3 RUNX1 ZBTB3 MEOX1 PPP2R5A KAT2B SKI SPIB MTA2 NXF1 APPL1 DDX41 EP400 EPHA3 LCP2 S100A11 ARL5B SUMO2 NF1 RNF8 UBR3 E2F1 PSG2
MYBPC1 SPI1 SCYL1 HNRNPR GARS1 TTF2 SMAD9 RBSN EGFR FLNC TARDBP ANKRD40 TNIK TGFBR3 POU3F2 ZEB1 UBL4A H1-1 LTK ACVRL1 EIF3K DDX3Y CHD6 CDC25A DNMT3B
PPP2R1B TES GAB1 KDM2A CDKL2 NKD2 MAP2K4 E2F7 CHEK2 MAPK8IP1 PCBP3 DOK1 PEAK1 RAB5C RPS11 IPO7 SMAD1 ATF2 MCM5 RING1 PDPK1 STAT4 SPEN MAP4K5 RIGI
MAP3K2 SOX2 YES1 GTF2H1 APBB1 RAP1A PABPC1 MYO1E RAB33B ARHGDIA KAT2A POT1 PRKD2 TNS4 RASGRP1 MKRN3 KDM1A ANKZF1 ZNF423 FHL1 SRPK1 TP53 TRIM63 NCOR1 ARL4D
RHOC NBN FLT3 PCGF2 RNF181 DLX1 TRIM27 OTUD6B FSTL1 KMT2B IGSF21 BMX ELK4 ACTN1 POU2F1 H1-2 FN1 UBE2G1 CASS4 RSPH14 REPS1 IRF3 SHC1 ENAH VARS1
ANK1 IL7R ZNF219 LRIG1 DTX1 SQSTM1 CSK NCKIPSD RFC4 PSMA4 IARS1 DPF2 MCRS1 DAPK2 RAD23A STIP1 UBE2E2 MAPK9 SYK HMGB1 RBM38 HINFP TAF1 MAP2K6 SASH3
RAP2A PPP1R13L GSK3B MMS19 UBE2D4 PRKN TBP EPHB2 SF3A1 AXL REL PIK3R2 AURKB EPOR HSPBP1 TEC STK35 LIG4 TRRAP RNF7 ARF5 E2F4 RAB7A FER PIAS4
PAX7 PIK3CB TRIM32 MTPN PLEK ZFAND5 MATR3 PTPN11 VCP RGS7 SSRP1 ZBTB11 RUFY2 RAN PSMA1 SKAP2 PUM2 ACVR2A TRIM24 EIF4A1 STK16 VASP FOXO4 SH3GL2 NMI
KLF4 DNM1 HNRNPD RAG1 CSNK1D SUV39H1 DDX20 TRIM21 DAAM1 RNF141 SMAD5 CTNND2 NEK6 DBNL TGFB1I1 TGM2 PSMD12 RAB3B SH3PXD2A PRICKLE3 SRI PBK CSNK1E RAB38 TTN
ANKRD28 SMAD7 EPHA8 PLAGL2 POU3F3 IRS4 NFKBIE HOXB6 NEK8 HLA-B CHUK FCGR2C TJP1 RAB2A MICAL1 STK38 SHANK3 SUZ12 SOS1 TFCP2 RAD18 CTNND1 GPS1 UBAC1 SSB
TRAF4 LCK UBR1 RNGTT UBB MAP3K4 NCAPD2 UBASH3B FGD1 TOPORS TRAF2 TRAF6 STAG3 SRSF1 ITK LASP1 DVL2 FHL3 FCGR1A RIN3 HSF2 STAT5B MYLK IL27RA FNBP1
NF2 SRC NUFIP1 CUL5 MAP3K8 BMPR2 CDK6 BRAF IRS2 FOXO1 EIF1AX TSSK3 BUB1 PSMA3 KRIT1 RAB6B NFASC FYN DUSP7 CDK9 ARHGEF11 WNK1 PSMD1 CHD8 PIK3C2B
EZR MTOR CDC5L PSTPIP1 USP14 CSNK2A1 PIK3CA ARRB1 SARNP SBK1 SMC4 NOTCH1 PSMC2 MAP3K7 MAP2K3 TRIM55 PCBP2 LRRK2 RNF111 MAP3K20 ZNF626 SFPQ PTPRG USP9X RCOR1
CNTFR RNF11 NFKBIB SMARCC1 RNF126 TRIM28 RHEBL1 CAMK2A CFTR ETNK2 CBLL1 RELA FHL2 USP5 CETN2 PDLIM3 HOXB7 IL3RA ELK3 KPNA4 SYMPK ELK1 FRS2 WEE1 TGFBR2
RASL12 ARHGEF7 CDK17 PDS5A SNUPN CTTNBP2 SF3B4 TARS1 HNRNPLL ZNF3 CDC42 NFATC4 RPS6KA1 PPFIBP2 PSMC1 PLEKHB1 SUMO1 OTUD1 PSMA7 SH2B2 PRMT3 MAPKAPK2 SNIP1 NIPBL ZAP70
SNX18 VHL RNF139 HSF1 HNRNPH2 RELB ERBB4 IRF4 PRKCE AMHR2 RPTOR DZIP3 HNRNPF NEDD8 UHRF2 RPS6KA2 UBXN1 UBASH3A PRKCD USP13 INPPL1 SUMO3 TTI2 RNF185 NFATC3
BLK UBXN7 RHOA MYBL2 ARF6 UBE2O RHOJ GHR NEDD9 USP20 POU5F1 SGK1 NEK1 CSE1L EZH2 BTK BLNK HGS EFTUD2 SORBS1 EIF4A3 DDX3X DEAF1 DVL1 PA2G4
SNRNP70 STAG1 BCR TXNIP TRIM8 TRIB3 PTPN6 CAMK1D HMG20A PIK3R3 TTF1 CSRP3 DDX6 PSMC6 NKX2-5 UBE2Z SF3A2 EWSR1 HOXC8 HNRNPDL PTPRJ SOX7 RBM15 XPOT PSMD10
JAK2 PLK1 LATS1 HOXA3 FYB1 VAV1 NUCB2 CKB PASK TRPV1 FUS STAT5A TRAF3 RBX1 SOX13 NUCB1 TGFBR1 ZNF212 RPS3 CAMKK2 RAD51 STAP1 PIAS3 DAB2 RPA3
TERF2IP G3BP2 RHOG RPA2 HOXA2 CBL XRCC6 ACVR1B LIMD1 MET SHB DUSP8 MYO3A BRCA1 TSC2 ALX4 AURKA ITSN2 PDS5B APPL2 SNTA1 AJUBA DDX5 UFC1 NSD2
MAPK13 PTPN14 MYBBP1A CAND1 PRKCI PTPRB RTKN CAMK1 MALT1 HOXD9 SORBS3 DOK4 CAPN3 IGF1R KPNB1 PXN RAF1 HNRNPM TSSK1B GRAP2 CTCF HNRNPH1 ZNF16 CSF1R MAP3K14
IKZF4 EP300 VAV2 ZBTB44 ARHGAP32 MTA1 UBE2A ASAP2 MEIS1 GSK3A ASB9 RIPK2 TBK1 SMC2 CSNK2A2 MAP4K1 SMAD3 RPS27A BRD7 PSMA5 UBQLN2 DZIP1 PLCG1 LEF1 EEA1
DHX9 SYNCRIP SMC1A KPNA3 NXF3 FGFR1 PAK2 STAP2 HHEX RAB14 USP16 IRF1 ARK2C PEG10 MCM3AP KCNIP3 ASAP1 PSPC1 PDGFRB XPO5 RAB1B JADE1 DDX17 WAPL USP28
ZNF8 NCBP1 FOXO3 TSSK4 BMI1 ELF5 EGR2 PTPN21 AP2B1 CNKSR1 RAB13 LIG3 ING3 ZBTB16 POLR2G EPB41L3 HNRNPL ERF NEBL HLA-C COP1 MAPK1 PREX2 RAB6A EPHB3
PRKD1 CDC34 PML RAB9A RANBP2 UBE2V1 CSNK1A1 RAB11A UBE2D1 MAP3K5 SPTBN1 PIK3CD ZSCAN18 OTUD7A SHPRH NFATC2 RET DDX42 ASAP3 ZNF512B RIOK3 DGKZ CHN2 CDK7 CTTN
PTPRO PAX6 BMPR1A TRIM33 TERF1 NFKB1 TEK ACVR1 USP49 CAMK2G ARF4 CNOT9 NONO OTUB1 UBA52 STX8 CTNNB1 UBE2K OXSR1 CKM CDKN2C PKMYT1 SHANK1 AIMP1 ABL1
RUNX2 CDK4 EIF5A2 PELO BRD4 MAPK14 N4BP2 NTRK1 RPA1 ELOB EPHA4 HNRNPA1 RNF144A HNRNPK ZNF107 MCM6 NKX3-2 SOX10 HIPK3 CHN1 TP53BP2 RNF130 TNK2 HTT ZNF331
BSPRY UBE2S E2F5 DCUN1D1 SMAD4 ZNF197 RUVBL1 ZBTB40 DDX39B RPH3AL MAP2K7 SPTA1 RAC1 SOCS6 CLPB ATP5F1B PLEKHJ1 EIF2AK4 EHMT2 SKIL HNRNPAB MAP3K3 MAPK8IP2 CAPN1 CDKL3
MEX3B GPN1 CAMK4 PACSIN3 SOX5 PCBP1 XIAP IKBKE MRTFB PDGFRA APBB2 SH3BP2 CRY1 ARFRP1 IRS1 PRKCH MDM4 MAPK3 TTC3 DICER1 HSF4 EPS15 ATF7 ETS1 KLF8
SRSF3 EIF5A ARL8B ZNF521 MECOM MYL12A MST1R VAV3 INSR NKIRAS1 PRKCZ RAVER1 TP73 BSG CDKN2A GRB2 SMARCAD1 SLA2 SF3B6 ITSN1 NUAK2 ECT2 FANCL STAT1 RBPJ
ZHX1 MAP3K1 IRF8 HCLS1 E2F3 IKBKB TRIM39 STAG2 UBE2L3 ORC1 UBE2N EPHA2 STUB1 RIT1 PRKCQ PBX1 MAPK4 WT1 SMG1 RCN2 ETS2 SRSF2 UBE2C AP2A1 PBX3
PPFIA1 IRF5 SP1 UBE2D3 ZNF384 UBE2I NFKBIA FLNA ABI1 RBPMS UBE2D2 DUSP15 NFKB2 MAPK6 ENG FGFR2 RRAS2 RPS6KB1 FOXH1 CDK2 CHD3 NRAS CRKL JUP GMPS
PTPN4 RALA PSMA6 NCK2 SAFB2 RAC2 ZMIZ1 SLA HDAC6 HNRNPA3 PBX2 XPO1 PSMC3IP PSMC4 ZNF10 VRK2 PTPRK PAIP1 BCAR3 COPS2 HRAS HCK MCM7 DOCK1 EFS
CD19 DLG5 RFX1 ELAVL1 RHOH DAXX NOTCH4 CUX1 PTK2 PPP2R1A ZDHHC17 G3BP1 STX11 MKNK2 CUL2 HNRNPU FGR
